# Hypergammaglobulinemia

Organism: Homo sapiens
Source: Enrichr library DisGeNET
Set type: genes associated with a disease
Resource: https://www.disgenet.org

Genes (29):
B2M, BCL2, CD40LG, CRP, ELANE, EPO, FAS, FCER2, GBA1, IFNG, IFNGR1, IL4, IL6, NRAS, PSMB8, PSTPIP1, RNPC3, SETX, SFTPA2, SFTPC, STAT5A, STAT5B, STING1, TERT, TNF,
TNFSF13B, TRIM21, VPS45, ZC3H12A
